Organism: Xenopus tropicalis
Source: Gene Ontology annotations
Aspect: biological process
Evidence codes: ISS sequence or structural similarity

Genes annotated directly (1):
- foxi1 (forkhead box I1): acts upstream of or within, ISS

GO term: negative regulation of endodermal cell fate specification
Any process that restricts, stops or prevents a cell from specifying into an endoderm cell.
Identifier: GO:0042664
Synonyms: down regulation of endodermal cell fate specification; down-regulation of endodermal cell fate specification; downregulation of endodermal cell fate specification; negative regulation of endoderm cell fate specification; suppression of endoderm cell fate; suppression of endodermal cell fate
Parent terms: is a negative regulation of cell fate specification; is a regulation of endodermal cell fate specification; is a negative regulation of endodermal cell differentiation
Regulates: negatively regulates endodermal cell fate specification
